Attention Deficit and Disruptive Behavior Disorders
Mus musculus, Alliance of Genome Resources disease annotations

Includes two similar disorders: oppositional defiant disorder and CONDUCT DISORDERS. Symptoms occurring in children with these disorders include: defiance of authority figures, angry outbursts, and other antisocial behaviors.

Identifier: DOID:9009161
Synonyms: Disruptive Behavior Disorder
Parent terms: is a specific developmental disorder; is a Neurodevelopmental Disorders
Child terms with annotated genes: attention deficit hyperactivity disorder (66); conduct disorder (4); Epilepsy, X-linked, with or without impaired intellectual development and dysmorphic features (1)
Evidence codes: IEA electronic annotation

Associated genes (1):
- Ar (androgen receptor): implicated via orthology, IEA based on AR (Hsa)

Further genes annotated to more specific terms (66):
- Grin2b (glutamate receptor, ionotropic, NMDA2B (epsilon 2))
- Vps4a (vacuolar protein sorting 4A)
- Vps4b (vacuolar protein sorting 4B)
- Mmp9 (matrix metallopeptidase 9)
- Cdh2 (cadherin 2)
- Foxp2 (forkhead box P2)
- Drd5 (dopamine receptor D5)
- Htr1b (5-hydroxytryptamine (serotonin) receptor 1B)
- Mef2b (myocyte enhancer factor 2B)
- Tph2 (tryptophan hydroxylase 2)
- Drd4 (dopamine receptor D4)
- Snap25 (synaptosomal-associated protein 25)
- Dbh (dopamine beta hydroxylase)
- Bdnf (brain derived neurotrophic factor)
- Grm8 (glutamate receptor, metabotropic 8)
- Trappc9 (trafficking protein particle complex 9)
- Fbxo25 (F-box protein 25)
- Cdk5r1 (cyclin dependent kinase 5, regulatory subunit 1)
- Mef2d (myocyte enhancer factor 2D)
- Adgrl2 (adhesion G protein-coupled receptor L2)
- Adgre5 (adhesion G protein-coupled receptor E5)
- Cm (coloboma deletion region)
- Nf1 (neurofibromin 1)
- Vegfa (vascular endothelial growth factor A)
- Gnb5 (guanine nucleotide binding protein (G protein), beta 5)
- Slc6a4 (solute carrier family 6 (neurotransmitter transporter, serotonin), member 4)
- Tacr1 (tachykinin receptor 1)
- Acp1 (acid phosphatase 1, soluble)
- Adgrl3 (adhesion G protein-coupled receptor L3)
- Hmgcr (3-hydroxy-3-methylglutaryl-Coenzyme A reductase)
- Comt (catechol-O-methyltransferase)
- App (amyloid beta precursor protein)
- Thrb (thyroid hormone receptor beta)
- Lgals3 (lectin, galactose binding, soluble 3)
- Cry1 (cryptochrome circadian regulator 1)
- Per1 (period circadian clock 1)
- Atxn7 (ataxin 7)
- Adgre1 (adhesion G protein-coupled receptor E1)
- Caly (calcyon neuron-specific vesicular protein)
- Mef2a (myocyte enhancer factor 2A)
- Tph1 (tryptophan hydroxylase 1)
- Fbxo32 (F-box protein 32)
- Nr3c1 (nuclear receptor subfamily 3, group C, member 1)
- Adgre4 (adhesion G protein-coupled receptor E4)
- Bace1 (beta-site APP cleaving enzyme 1)
- Ust (uronyl-2-sulfotransferase)
- Csnk1d (casein kinase 1, delta)
- Baiap2 (brain-specific angiogenesis inhibitor 1-associated protein 2)
- Mef2c (myocyte enhancer factor 2C)
- Mthfr (methylenetetrahydrofolate reductase)
- Syn1 (synapsin I)
- Dock3 (dedicator of cyto-kinesis 3)
- Thrsp (thyroid hormone responsive)
- Slc6a2 (solute carrier family 6 (neurotransmitter transporter, noradrenalin), member 2)
- Git1 (GIT ArfGAP 1)
- Ptchd1 (patched domain containing 1)
- Slc6a3 (solute carrier family 6 (neurotransmitter transporter, dopamine), member 3)
- Adra2a (adrenergic receptor, alpha 2a)
- Chrnb2 (cholinergic receptor nicotinic beta 2 subunit)
- Grin3a (glutamate receptor ionotropic, NMDA3A)
- Mir96 (microRNA 96)
- Adgrl4 (adhesion G protein-coupled receptor L4)
- Brinp1 (bone morphogenic protein/retinoic acid inducible neural specific 1)
- Adgrl1 (adhesion G protein-coupled receptor L1)
- Dcdc2a (doublecortin domain containing 2a)
- Ntrk2 (neurotrophic tyrosine kinase, receptor, type 2)
